Organism: Danio rerio
Source: ZFIN single-gene phenotypes, by affected structure or process
Aspect: zebrafish anatomy

Genes whose perturbation gives this phenotype (27):
- irs1 (insulin receptor substrate 1): (decreased amount) WT + MO2-irs1 ZDB-PUB-180202-7
- rnf2 (ring finger protein 2): (decreased distribution) rnf2<ihb806/ihb806> (AB) ZDB-PUB-220921-1; (spatial pattern) rnf2<ihb806/ihb806> (AB) ZDB-PUB-220921-1; (mislocalised) rnf2<ihb806/ihb806> (AB) ZDB-PUB-220921-1
- cd248b (CD248 molecule, endosialin b): (spatial pattern) AB + MO1-cd248b ZDB-PUB-190828-7
- mib1 (MIB E3 ubiquitin protein ligase 1): (absent) mib1<ta52b/ta52b> ZDB-PUB-160713-4
- bmp5 (bone morphogenetic protein 5): (decreased amount) TU + MO2-bmp5 ZDB-PUB-161030-13; (cell population proliferation decreased occurrence) TU + MO2-bmp5 ZDB-PUB-161030-13; (apoptotic process increased occurrence) TU + MO2-bmp5 ZDB-PUB-161030-13; 3 more
- vwa1 (von Willebrand factor A domain containing 1): (decreased amount) WT + MO1-vwa1 + MO4-tp53 ZDB-PUB-201006-3
- aldh1l1 (aldehyde dehydrogenase 1 family, member L1): (accumulation axis) WT + MO1-aldh1l1 ZDB-PUB-140513-121; (accumulation axis) WT + MO2-aldh1l1 ZDB-PUB-140513-121
- foxd3 (forkhead box D3): (decreased distribution) foxd3<ct110aGt/+>; foxd3<ct110aRGt/+> ZDB-PUB-190322-17
- paf1 (PAF1 homolog, Paf1/RNA polymerase II complex component): (decreased distribution) paf1<z24/z24> ZDB-PUB-191201-2; (absent) paf1<z24/z24>; ba2Tg ZDB-PUB-191201-2; (absent) paf1<z24/z24> ZDB-PUB-191201-2; 1 more
- nrg1 (neuregulin 1): (increased distribution) nrg1<z26/z26> ZDB-PUB-191201-2
- prickle1a (prickle homolog 1a): (patchy) prickle1a<ch105/ch105> ZDB-PUB-190206-15
- pbx4 (pre-B-cell leukemia transcription factor 4): (quality) pbx4<b557/b557> ZDB-PUB-060503-2
- satb2 (SATB homeobox 2): (increased amount) satb2<svn1/svn1> ZDB-PUB-211022-41; (chromatin remodeling decreased process quality) satb2<svn1/svn1> ZDB-PUB-211022-41
- wdr43 (WD repeat domain 43): (poorly differentiated) wdr43<tft001/tft001> ZDB-PUB-140410-25
- mych (myelocytomatosis oncogene homolog): (decreased thickness) AB + MO1-mych ZDB-PUB-080501-11; (decreased thickness) AB + MO1-mych + MO2-mych ZDB-PUB-080501-11; (morphology) AB + MO1-mych ZDB-PUB-080501-11; 1 more
- lzic (leucine zipper and CTNNBIP1 domain containing): (degenerate) WIK/AB + MO1-lzic ZDB-PUB-050607-10
- ctr9 (CTR9 component of Paf1/RNA polymerase II complex): (decreased amount) AB + MO1-ctr9 ZDB-PUB-200403-218; (decreased distribution) ctr9<zy13/zy13> ZDB-PUB-191201-2; (absent) ctr9<zy13/zy13> ZDB-PUB-191201-2
- mkxa (mohawk homeobox a): (physical object quality) WT + MO1-mkxa + MO4-tp53 ZDB-PUB-091221-25; (physical object quality) WT + MO2-mkxa ZDB-PUB-091221-25
- sf3b1 (splicing factor 3b, subunit 1): (apoptotic) sf3b1<b460/b460> ZDB-PUB-120510-6
- leo1 (LEO1 component of Paf1/RNA polymerase II complex): (decreased distribution) leo1<la1186/la1186> ZDB-PUB-191201-2
- rtf1 (RTF1 homolog, Paf1/RNA polymerase II complex component): (decreased distribution) rtf1<kt641/kt641> ZDB-PUB-191201-2; (absent) rtf1<kt641/kt641> ZDB-PUB-191201-2
- bmp7a (bone morphogenetic protein 7a): (increased size) bmp7a<ty68a/ty68a> ZDB-PUB-011203-1
- rgs2 (regulator of G protein signaling 2): (increased distribution) TU + MO1-rgs2 ZDB-PUB-161217-11
- pdgfra (platelet-derived growth factor receptor, alpha polypeptide): (separated from dorsal aorta) WIK + MO1-pdgfra ZDB-PUB-170411-2; (separated from dorsal aorta) vu234Tg; y1Tg + MO1-pdgfra ZDB-PUB-170411-2; (separated from dorsal aorta) pdgfra<b1059/b1059> ZDB-PUB-170411-2
- cdc73 (cell division cycle 73, Paf1/RNA polymerase II complex component, homolog (S. cerevisiae)): (decreased distribution) cdc73<cz400/cz400> ZDB-PUB-191201-2; (absent) cdc73<cz400/cz400> ZDB-PUB-191201-2
- prickle1b (prickle homolog 1b): (patchy) prickle1b<fh122/fh122> ZDB-PUB-190206-15
- chd7 (chromodomain helicase DNA binding protein 7): (melanoblast increased amount) TU + MO8-chd7 ZDB-PUB-160716-5; (melanoblast increased amount) w47Tg + MO8-chd7 ZDB-PUB-160716-5; (spatial pattern) TU + MO8-chd7 ZDB-PUB-160716-5; 1 more

Further genes annotated to more specific terms (91):
meis3, tdgf1, bmp2b, pard3ab, sox32, foxi1, tapt1b, specc1lb, foxh1, gli1, smad5, pappa2, gldc, plod3, pax3a, lbx2, h2az2a, psen2, lef1, wnt9a, yap1, tln1, kitlga, rptor, dmxl2,
zic2a, foxe1, radil, rad21a, cdx4, hdac4, alx1, arl6ip1, snw1, nrarpa, dhrs9, lbh, fscn1a, tbx1, pcdh10a, prdm16, mir1-1, disc1, pnpo, hmgcs1, ip6k2a, lrp5, cep41, gli2a, dlx2a,
hspg2, disp1, LOC101883808, erbb3b, psen1, colec11, esf1, ednraa, sox10, polr1a, fn1a, atp6v0a1a, nrp2b, tp53, med13b, zic2b, cxcr4a, sh3pxd2aa, gad1b, b4galt7, wnt8a, dzip1, pnn, mafba, mecom,
masp1, cygb1, vgll2a, tcf7l1a, myf5, chd8, polr1b, mmp17b, hcfc1b, zfhx4, vangl2, fut8a, dicer1, wnt11f2, cyp1b1, eif3ba

Phenotype: neural crest
A cell population arising from the dorsolateral aspect of the central nervous system primordium during the segmentation period, and later migrating along stereotyped pathways to give rise to a diverse and well-defined set of cell types including pigment cells, peripheral neurons and glia, and head cartilage.
Identifier: ZFA:0000045
Parent terms: is a anatomical entity; is a portion of tissue
Child terms with annotated genes: vagal neural crest (5); trunk neural crest (12); cranial neural crest (56); cardiac neural crest (3); premigratory neural crest (3); migratory neural crest (12); neural crest cell (74)
